Organism: Xenopus laevis
Source: Gene Ontology annotations
Aspect: biological process
Evidence codes: IEA electronic annotation

Genes annotated directly (2):
- pid1.L (phosphotyrosine interaction domain containing 1 L homeolog): acts upstream of or within, IEA
- pid1.S (phosphotyrosine interaction domain containing 1 S homeolog): acts upstream of or within, IEA

Further genes annotated to more specific terms (2):
- pikfyve.L (phosphoinositide kinase, FYVE finger containing L homeolog)
- romo1.L

GO term: regulation of reactive oxygen species metabolic process
Any process that modulates the frequency, rate or extent of reactive oxygen species metabolic process.
Identifier: GO:2000377
Synonyms: regulation of reactive oxygen species metabolism; regulation of ROS metabolic process
Parent terms: is a regulation of metabolic process
Regulates: regulates reactive oxygen species metabolic process
Child terms with annotated genes: regulation of reactive oxygen species biosynthetic process (1); positive regulation of reactive oxygen species metabolic process (1)
